# hsa-miR-4534

Organism: Homo sapiens
Source: Harmonizome dataset TargetScan Predicted Conserved microRNA Targets
Set type: microRNA
Association: target gene-microRNA associations predicted using conserved miRNA seed sequences
Measurement: association by computational motif search

Genes (195):
NAB1, BRD4, ARHGAP20, TENT2, RGL1, AP4E1, FUNDC2, SCN3B, SLC25A36, ZKSCAN8P1, CALCR, OLA1, MASP1, EFHC1, NUMA1, NUMBL, SPTLC3, LRRC7, RETREG3, PIPOX, LHFPL3, MARK1, TAOK3, ZNF512, SMYD1,
WWC1, TOM1L2, CTRL, C1orf116, DSCR4, SOX6, KPNA3, DLG4, ERAP1, KCNQ4, MTCL1, NLGN1, DYRK2, ZCCHC3, TMEM229A, LRRTM2, DIPK2B, MARCHF3, PPP3R1, FAM222B, SP7, APH1A, NCEH1, N4BP2L1, NOVA1,
SMYD5, MEF2A, TRPA1, FAM217A, NONO, ZMYND11, HECW2, STX1B, PCNX1, NMNAT2, LPP, DDHD1, RAB5B, CT62, NSUN4, BCL7A, EIF4E, INTS6, UBN2, NDFIP1, CHP1, SPA17, AKAP13, CHST3, CDH24,
WIPF2, ANKEF1, RAP1GDS1, PHF8, TLN2, ZNF346, ZSWIM6, JPH1, NFE2L1, KIAA1755, ELK1, DIS3, GALNT2, HELZ, MLEC, KIAA0408, TMEM221, SPATA3, PARG, HNRNPU, CCDC6, USP9X, NTRK3, SHANK3, UPF1,
CTNND1, KPNA4, UBE2R2, NYAP2, KRAS, PTEN, ZNF512B, SLC39A14, CALM1, PTBP1, TSHZ2, RPRD2, LRP8, DLX6, NFATC3, SNCA, SORT1, SLC24A1, EMCN, MBD2, GRB2, BCL9L, MTF1, HASPIN, GGA2,
KATNIP, TMEM86A, PHF21A, TMEM178B, ZNF24, GGACT, NAA40, STX16, CCNT2, SMURF1, SLC27A4, STAG3L4, KMT2D, FAM120C, MBNL3, CACNA2D2, DESI2, KBTBD13, LTBP2, KLHL18, GEMIN8, ELMO1, BCLAF3, BTRC, SHISA9,
FOXH1, CD93, SENP5, NEO1, SRCIN1, RBM27, CASK, KCNIP3, MIEF1, DSTYK, POU2F2, NCAN, ARMH3, RBBP4, CUX1, ENAH, LRRC15, KLHL3, ESRRG, USP46, SRSF3, THRB, ANKRD52, SOCS7, PDE1B,
GNG2, ADCY1, TNRC6B, GFRA1, TRPS1, ADAM19, AGO1, PURB, ZMYM2, RC3H1, MTCL3, PTPRT, CCND2, PDE11A, FGD6, SV2B, NXPH3, NFAT5, CALN1, NECTIN1

Link: http://www.targetscan.org/cgi-bin/targetscan/vert_70/targetscan.cgi?mirg=hsa-miR-4534
